# RIPK4

Organism: Homo sapiens
Source: Enrichr library BioPlex 2017
Set type: proteins that physically interact with the named protein or belong to its complex
Resource: http://bioplex.hms.harvard.edu/

Genes (10):
AFG2B, AGT, AVIL, BBS7, CD79B, ENPP6, HAVCR2, HIF1AN, THBS3, VWA5A
